Organism: Homo sapiens
Source: Enrichr library DisGeNET
Set type: genes associated with a disease
Resource: https://www.disgenet.org

Genes (14):
- ABCB1 (ATP binding cassette subfamily B member 1)
- ABCC2 (ATP binding cassette subfamily C member 2)
- ABCG2 (ATP binding cassette subfamily G member 2 (JR blood group))
- BRCA1 (BRCA1 DNA repair associated)
- BRCA2 (BRCA2 DNA repair associated)
- COL11A2 (collagen type XI alpha 2 chain)
- IL10 (interleukin 10)
- PARP1 (poly(ADP-ribose) polymerase 1)
- PMS2 (PMS1 homolog 2, mismatch repair system component)
- TNF (tumor necrosis factor)
- TYMS (thymidylate synthetase)
- VCAN (versican)
- VEGFA (vascular endothelial growth factor A)
- ZNF35 (zinc finger protein 35)

Gene list: Malignant tumor of peritoneum
